Organism: Homo sapiens
Source: Harmonizome
Disease- or phenotype-causing gene mutations for heritable human diseases or phenotypes curated from biomedical publications

mental retardation, autosomal recessive 31: MRT31
{breast and colorectal cancer, susceptibility to}: CHEK2
spermatogenic failure, y-linked, 2: USP9Y
charcot-marie-tooth disease, type 2i: MPZ
ectodermal dysplasia, hypohidrotic, with immune deficiency: IKBKG
{cataract 28, age-related cortical, susceptibility to}: CTRCT28
?epilepsy, familial adult myoclonic, 5: CNTN2
bone marrow failure syndrome 2: ERCC6L2
neural tube defects: FUZ, VANGL1, VANGL2
  any structural anomaly of or development of the hollow epithelial tube found on the dorsal side of the vertebrate embryo that develops into the central nervous system (i.e. brain and spinal cord) (Mammalian Phenotype Ontology, MP_0002151)
multiple endocrine neoplasia iib: RET
46,xy sex reversal 9: ZFPM2
myasthenic syndrome, presynaptic, congenital, with or without motor neuropathy: SYT2
bosch-boonstra-schaaf optic atrophy syndrome: NR2F1
[bone mineral density variability 1]: LRP5
split hand/foot malformation 1: SEM1
hennekam lymphangiectasia-lymphedema syndrome 2: FAT4
{tuberculosis infection, protection against}: IFNGR1
{amyotrophic lateral sclerosis, susceptibility to}: DCTN1, PRPH
brachydactyly, type a1, b: BDA1B
{crohn disease-associated growth failure}: IL6
nail disorder, nonsyndromic congenital, 9: NDNC9
{systemic lupus erythematosus susceptibility to}: PTPN22
cleft lip/palate-ectodermal dysplasia syndrome: NECTIN1
  Zlotogora-Ogur syndrome is an ectodermal dysplasia syndrome characterized by hair, skin and teeth anomalies, facial dysmophism with cleft lip and palate, cutaneous syndactyly and, in some cases, intellectual disability. (Orphanet Rare Disease Ontology, Orphanet_3253)
[bone mineral density qtl 14]: BMND14
hypomagnesemia 6, renal: CNNM2
maturity-onset diabetes of the young, type 10: INS
limb-mammary syndrome: TP63
diastrophic dysplasia: SLC26A2
  An osteochondrodysplasia that has_material_basis_in abnormal cartilage development due to mutations in the SLC26A2 gene which results_in short limb dwarfism. (Human Disease Ontology, DOID_14687)
{?allergy and asthma susceptibility}: IGES
?{autism susceptibility 16}: SLC9A9

Collection: OMIM Gene-Disease Associations
